# CUDR

Organism: Homo sapiens
Source: miEAA, NPInter precursor

microRNAs (2):
hsa-mir-203a hsa-mir-122
